Organism: Homo sapiens
Source: miEAA, miRTarBase mature

microRNAs (2):
- hsa-miR-661
- hsa-miR-615-3p

microRNA set: CYC1
